Organism: Mus musculus
Source: ChIP-Atlas target genes
Method: ChIP-seq peaks within 1 kb of the transcription start site, averaged over public experiments; at most 1,000 genes are listed

Genes ranked by mean peak score (1000):
Kmt2a, Hspe1, Hspd1, Zfp523, Asmt, Oasl1, Sspn, Kras, Erdr1x, Tex2, Slc39a13, Cpsf1, Snx12, Phlda3, Tsnax, Exoc2, Pxk, Bola3, Prkag2, Pdia5, Snx18, Gas2, Fancf, Gne, Ptp4a3,
Tmem267, Gpam, Sppl2a, Nap1l4, Tprg1l, Ccdc88a, Pex5l, Mkx, Cbl, Dpp9, Vamp4, 6430548M08Rik, Tpst1, Rgl2, Etnk1, Zcchc14, Tpst2, Rap1b, Pkd1, Nek6, Zfp276, Vps9d1, Pdcd6ip, Iqch, Aagab,
Brca2, Brf1, Lrrc59, Prex1, Siral2, G3bp1, Garre1, Rcbtb1, Med30, Chmp5, Bag1, Hlcs, Hgsnat, D3Ertd751e, Brwd1, Ttc14, Galnt11, Pcbp1, Igfbp7, Tfdp2, Lrp12, Vamp3, Morc3, Gramd4, Cep126,
Kbtbd2, Fam168b, Zc3hav1l, Tada2a, E2f5, Lamp1, Wwp1, Gorasp2, Cdc73, Urb2, Taf5l, Nbeal1, Ggact, Ctbp1, Sox30, Rab23, Zpbp, Yeats2, Fam227b, Dtwd1, Arl5a, Akap11, Slc35d1, Fra10ac1, Wee1,
Ripk2, Ptk2, Ak5, Setx, Rufy2, Prep, Hddc2, Uhmk1, Srrd, Ptp4a2, Pet117, Kat14, Hps4, Tnks2, Mtch1, Ipmk, Fbxl14, Dnajc25, Ddx59, Cavin3, D5Ertd579e, Vps26a, Nup188, Dolk, Acot6,
Tpk1, Sanbr, Rmi2, Hccs, Gm15246, Fkbp5, Ankrd12, Slc35a3, Dtwd2, Rab6b, Arf6, Slc25a15, Retreg2, Cnppd1, Dnaja1, Hdac5, Cds1, Stau1, Seh1l, Rad54b, Ncbp2, Colgalt2, Ncbp2as2, Ube2v2, Ss18,
Sdf4, B3galt6, Arhgap20, Vac14, Grsf1, Itsn2, Clcc1, Otud4, Srsf9, Cry1, Tanc2, Nt5dc2, Ero1a, Dnajc3, Ywhah, Ubqln1, Slk, Ssbp4, Prdm10, Fem1a, Rap1a, Btbd9, Xpnpep1, Tnks, Sema3c,
Rnf111, Ostm1, Fzd8, Exosc6, Dux, Stat5b, Ccser1, Pogk, Mtdh, Ubxn2a, Txnrd2, Stk38l, Comt, Atpaf1, Smg1, H1f0, Gphn, Keap1, Fgf9, Dnajc11, Scaf8, Whamm, Map4k5, Atl1, Nupr2,
Xxylt1, Smtnl2, Qsox2, Exosc8, Ankrd46, Alg5, Pbrm1, Aff4, Tmem170b, Tbc1d9b, Galnt10, Tcte2, Rnf146, Elovl7, Dnaja2, Afdn, Zmat3, Slc15a4, Ralgapa1, Haspin, Tars3, Ryk, Ndst2, Map2k2, Zfp746,
Pdp1, Fbxl7, Esco1, Adrm1, Tmem201, Fam3c, Stk17b, Sec24b, Rnf187, Gnaz, Eif1b, Pm20d2, Mxi1, Cox5a, Slc49a4, Plcg1, Agpat3, Slc25a25, Rdx, Noct, Naif1, Eefsec, Atp2a2, Zfand6, Washc4,
Srd5a1, Slc2a13, Samd10, Nsun2, Micu2, Itpk1, Susd6, Nub1, Brap, Actr3b, Acad10, Lats2, Fam117b, Rps10, Rpn2, Rfxap, Prickle1, Mroh8, Lrrfip1, H2ac10, Spred1, Klhdc2, Kcnq5, Il17d, Cep68,
Zfp869, Ube2d3, Mbd2, Dazap1, Cdh11, Prkar1b, Per2, Parp8, Dnaaf5, Ankrd54, Rab11fip2, Phf20, Focad, B4galt5, Aven, Ankrd44, Zbtb44, Pdzrn3, Marchf6, Sec61a2, Foxk1, Ddi2, Akap7, Spin1, Ptbp1,
Pi4k2b, Taf10, Rin3, Tsn, Tesmin, Nt5m, Atl2, Slc16a6, Sh3bp5, Lrfn4, Arsg, Hipk2, Sbk1, Prpf4b, Fkbp1a, Ube3c, Tet2, Nipsnap2, Hs6st1, Hspa4, Fndc1, Ccdc71l, Apba1, Zkscan8, Ybx3,
Srsf2, B4galt6, Naa20, Klf5, Ica1l, Als2, Rnf139, Dusp5, Clstn2, Slc30a9, Fzd9, Smn1, Arfgef1, Dnaaf9, Trim47, Slc35g1, Sccpdh, Sac3d1, Rabep1, Map3k4, Dgkd, Crtap, Rnf2, Myo1b, Ahi1,
Ankrd11, Ahr, Zfp219, Per3, Igf1r, Adarb1, Siah2, Pik3cb, H3c6, Coprs, Trmt10c, Tm7sf3, Psip1, Gatad2a, Zfp623, St7, Rps8, Pura, Amd2, Amd1, Slc26a4, Cd164, Sart3, Ptov1, Proser2,
Nacc1, Iscu, Pskh1, Mest, Map4k3, Man2a2, Zyg11a, Zfp3, Tbc1d15, Myl12a, Idh3a, Ei24, Zfyve9, Sav1, Gjd3, Gars1, Ankrd28, Zfp507, Tarbp1, Mindy2, Zfp236, Slc41a2, Pogz, Lacc1, Josd1,
Dusp1, Ccdc122, Icmt, Bckdhb, Zfp639, Tmem11, Adnp, Tapt1, Snrpf, Coa8, Bag5, Ptpdc1, Hmgcr, Srsf6, Phf10, Nap1l1, Fbxo7, Epm2a, Usp33, Slc61a1, H2bc12, H2ac12, Fxn, Casc3, Calm3,
Alas1, Zdhhc1, Sh3pxd2b, Hip1r, Ube2g2, Ralgps2, Mast2, Dynlt2a2, Dynlt2a3, Ccdc3, Ermardl2, Scn1b, Rnf170, Psmd7, Otulin, Mmaa, Hook3, Afg3l2, Polr3e, Kdm2b, Fzd5, Atp13a3, Adprs, Fbxo21, Endog,
Cpsf6, Pkn1, Ark2n, Qng1, Eml4, Cep135, Zc3h15, Ssx2ip, Hdgf, Gsk3a, Fermt2, Dcbld2, Chrna7, Trp53rka, Sub1, Naxd, Ddx39a, Aard, Tmc7, Atp11a, Acbd6, Zfp422, Rrp1b, Psmc2, Peli1,
Pacsin2, Nrip1, Gpr25, Eed, Dnajc2, Vav3, Smyd2, Selenoo, Ppp4r2, Lgalsl, Golm2, Engase, Dvl3, Bnip3l, Tprkb, Osgin2, Nudt9, Nat8f1, Arhgef10l, Dennd6a, Zfp638, Zfp62, Wiz, Tmem238, Klhl8,
Carmil1, Anks6, Zfp612, Ssu72, Sned1, Npepl1, C1qbp, Zcrb1, Them6, Pphln1, Guf1, E2f6, Klhl23, H6pd, Gga2, Dctd, Chpt1, Tgfbr1, Rrs1, Naa16, Mmgt2, Mlxip, Lrrc75a, Fbxo22, Dop1b,
AI413582, Trp53bp2, Slc12a4, Sdk1, Ptms, Minpp1, Dpysl2, Tmem268, Ppp1r2, Natd1, Kdm4b, Htra1, Dag1, Tatdn2, Sike1, Polg2, Plekha1, Plag1, Phkb, Pank2, Itfg1, Ebf1, Aak1, Usp24, Stox1,
Rbms1, Pigw, Nup153, Myo19, Lrrc8d, Piezo1, Utp4, Smarcad1, Smad5, Pex7, Kansl2, Derpc, Dap3, Cnpy3, Cnnm3, Chtf8, B3gnt2, Tnrc6b, Raph1, Nudc, Lsm6, Lactb, Dapk1, Uck1, Rnpepl1,
Prkaca, Higd1a, Gcn1, Agbl3, A2m, Rnf144a, Ccdc186, Actg1, Rhob, Adam23, Pithd1, Ntn1, Lypla1, Hmgxb4, Fam171a1, Cnbp, Bcap29, Agl, Zfp407, Tmem106b, Taf4b, Scamp5, Ppp6r3, Pigq, Igfbp2,
Sesn3, Rps19, Nfix, Get4, Eid2, Dnttip1, Snx16, Slc30a4, Reps1, Nek2, Mier1, Kdm7a, Slc25a32, Sgpp2, Rnaseh2b, Hmbs, Dcaf13, Zfp280b, Yrdc, Ube2e3, Sfxn1, Grb2, Dusp22, Atp11b, 1110065P20Rik,
Uap1, Mthfd2l, Eya2, Eci1, Ankrd9, Rcc1l, Pdlim5, Luzp1, Lrrc8b, Kansl3, Gk5, Efnb2, Bnip2, Tm2d2, Sec24d, Rhobtb3, Pygo1, Pikfyve, Idh1, Fam177a2, Fam177a, Dync1li2, Csf1, Atp9b, Adam9,
Utp15, Nacc2, Mtmr2, Chrm3, Ankra2, Thoc2l, Tfdp1, Taf5, Stac, Rnf19b, Rhobtb1, Rab6a, P3h4, Naglu, Leprotl1, Derl1, Cbln1, Atp8a1, Asic1, A930033H14Rik, Thap1, Rusc2, Mcat, H3c13, H2bc18,
Dlg5, Clstn1, Btbd6, Wdr45b, Ttc39c, Ttc28, Vma12, Rnf38, Poldip2, Fgfbp3, Erlin1, Epc1, Cpd, Chst10, Trim65, Srcin1, Ppm1h, Mia2, Gxylt2, Grin2d, Tcerg1, Spata2, Sgsm1, Rnf114, Pdcd7,
Oxsm, Ngly1, Gldc, Echdc1, Cdc42ep1, Btaf1, Brd7, Snu13, Sdhaf1, Nploc4, Mxra7, Mllt3, Mknk2, Mcu, Lox, Fign, Efhd2, Ctnnb1, Cox18, Bmp2k, B3galnt1, Abi2, Abcc1, Zfp318, Tomm70a,
Tmem123, Sfmbt1, Scyl3, Prmt3, Pcbd2, Mon2, Marchf8, Maneal, Lcor, Dus2, Dipk1a, Ddx28, Champ1, Xylt2, Ulk2, Slc35a5, Siah1a, Rasgef1c, Ppp4r3a, Ppm1g, Podxl, Plxnb2, Pgbd5, Hp1bp3, Cenpv,
Atg3, Apcdd1, Tor1b, Socs5, Shroom3, Sfi1, Runx2, Rnf128, Pwwp2a, Nfkbiz, Mios, Litaf, Grk3, Ccnb2, Appl2, Actr2, Sesn1, Rybp, Rnf214, Pcsk7, Nsfl1c, Nfatc1, Mcl1, Hnrnpl, Heatr5a,
Crls1, Bod1l, Ankrd52, Tspan9, Snrk, Prkar1a, Odc1, Nova1, Nfat5, Kifc3, Kdelr2, Fbxo31, Fam53c, Miso1, Cgas, Ccn2, Atxn7l1, Amer3, Acadl, Zbtb9, Tnpo1, Stimate, Smarce1, Smarca5, Ppp4r1,
Pbx3, Ostf1, Nmrk1, Mecom, Mcm9, Map3k2, H3c7, Cdk17, Atg16l1, Aspscr1, Arglu1, Arcn1, Wdr41, Usp3, Slc25a33, Sar1a, Rab14, Nup205, Jmjd1c, Gab2, Cox14, Caap1, Bicdl1, Atp13a1, Zfp598,
Vldlr, Vav2, Ugcg, Trp53rkb, Thap12, Spats2, Slc12a5, Sbf2, Rala, Rab43, Phc2, Nhlrc1, Strbp, Rcn2, Ppp1r13b, Ppm1m, Ndst1, Nadk, Lrrc47, Lmo1, Homer1, Hmga2, Chsy1, Cdc42bpb, Brd4,
Arhgef4, Abr, Tex30, Sft2d3, Rapgef1, Rac1, Paip2b, Ncoa5, Mto1, Klhl2, Hint1, Gmeb2, Fitm2, Fam131b, Cd248, Asnsd1, Asdurf, Zfp518b, Zcchc9, Spice1, Rxylt1, Pim1, Nucks1, Ndel1, Pals2,
Mbnl1, Ldlrad3, Ikzf3, Fdx1, Farp2, Fam171b, Epha8, Dnajc10, Chmp6, Capn2, Arl4a, Arhgap32, Zbtb17, Uba6, Ric1, Ppp2ca, Nbea, Mllt10, Eif2ak3, Bcl7b, Zfp280d, Zbtb46, Zbtb38, Yipf4, Tbc1d20,
Tasp1, Srgap1, Rcor2, Rab5if, Pdf, Maml1, Ism2, Gng13, Glrb, Fam241a, Etv5, Dip2c, Cep131, Acap2, Ypel2, Timm50, Tcte3, Syt7, Smad1, Ermardl1, Fbxl3, Cyrib, Abca5, Txndc15, Tsfm,
Tsen15, Trim36, Tas1r1, Setd5, Rpl14, Rcan1, Rassf3, Nol9, Myt1, Glrx2, Galnt12, Dlst, Cdk13, Ccnjl, Bcar3, Tspan33, Trim7, Trim13, Tmed7, Tm9sf3, Sash1, Rpl17, Nexn, Mpzl1, Kcnc1,
Habp4, H2bc21, H2ac21, H2ac20, Eri1, Eif1a, Cpe, Abtb1, Abcb4, Zfp777, Zdhhc5, Zbtb49, Tubb6, Tgfbrap1, Smim15, Nadk2, Naa25, Lyar, Epn1, Eif5a, Cisd2, Cdc16, Ccdc117, Atrn, Akain1,
Cfap418, Ywhab, Xpo4, Unc5b, Scamp1, Ndrg1, Ndfip2, Map3k5, Klf7, Kctd12, Kcng1, Galnt1, Galc, Fus, Fndc10, Ep400, Ddhd2, Cyria, Cacna1a, Arrb1, Arhgap10, Adcy9, Tnfaip3, Syngr1, Srf

Factor: Hells (helicase, lymphoid specific)
